Phenotype: nuclear morphology: abnormal (part 2 of 2)
Species: Saccharomyces cerevisiae S288C
Database: Saccharomyces Genome Database phenotype annotations
Description: The size, shape, or appearance of the nucleus.

Genes whose perturbation gives this phenotype, continued:
- RRS1: conditional, classical genetics, elevated temperature (37°C), nuclear envelope distorted into a non-spherical shape at 37 deg C PMID:21822217
- ATG5: null, classical genetics, nitrogen starvation, irregularly shaped nucleus often with projecting 'arms' or 'horns' PMID:22768199
- TUP1: null, classical genetics PMID:36542663
- AMN1: overexpression, classical genetics, see Table S7 for more details PMID:16455487
- BRR6: conditional, classical genetics, reduced temperature (18°C), abnormal nuclear envelope PMID:20016074; conditional, classical genetics, elevated temperature (37°C), nuclear envelope extrusions or herniations measuring 40–140 nm, and completely filled with electron- PMID:41699387; conditional, classical genetics, reduced temperature (16°C), number of nuclear pore complexes per nuclear envelope section decreases from four in wt cells to bas PMID:41699387; 1 more
- LSM1 (Lsm1p): null, classical genetics, increased fraction of cells with nuclear extensions at the nuclear envelope adjacent to the nucleolu PMID:22658600; null, systematic mutation set, increased fraction of cells with nuclear extensions at the nuclear envelope adjacent to the nucleolu PMID:22658600
- ATG16: null, classical genetics, nitrogen starvation, irregularly shaped nucleus often with projecting 'arms' or 'horns' PMID:22768199
- YML053C: overexpression, classical genetics, delay or arrest with a divided nucleus in two cell bodies, indicative of late-M phase PMID:18617996
- OLE1: conditional, classical genetics, elevated temperature (34°C), impaired nuclear membrane expansion with a rounded nuclear envelope, due to increased membrane rigid PMID:41060802
- FTR1: overexpression, classical genetics, delay or arrest with a divided nucleus in two cell bodies, indicative of late-M phase PMID:18617996
- HHO1: null, classical genetics, spore nuclei are enlarged relative to wild type PMID:22586276
- RTT109: null, classical genetics, increased fraction of cells with nuclear extensions at the nuclear envelope adjacent to the nucleolu PMID:22658600; null, systematic mutation set, increased fraction of cells with nuclear extensions at the nuclear envelope adjacent to the nucleolu PMID:22658600
- ACT1: conditional, classical genetics, semipermissive temperature (30°C), multinucleation PMID:7812049; overexpression, classical genetics, delay or arrest with an undivided nucleus in one cell body, indicative of pre-M phase PMID:18617996
- SEC13: conditional, classical genetics, elevated temperature (35°C), mutants develop nuclear envelope herniations PMID:10747086
- AVO2: overexpression, classical genetics, delay or arrest with an undivided nucleus in the bud neck, indicative of early-M phase PMID:18617996
- SCD5: conditional, homozygous diploid, elevated temperature (34°C), ~14% of diploids are multinucleate compared to <1% in wt PMID:12181333
- MMS1: null, classical genetics, increased fraction of cells with nuclear extensions at the nuclear envelope adjacent to the nucleolu PMID:22658600; null, systematic mutation set, increased fraction of cells with nuclear extensions at the nuclear envelope adjacent to the nucleolu PMID:22658600
- ATG23: null, classical genetics, nitrogen starvation, irregularly shaped nucleus often with projecting 'arms' or 'horns' PMID:22768199
- NUP53: overexpression, classical genetics, overexpression triggers the formation of inner nuclear membrane abnormalities PMID:37154843
- NUP145: reduction of function, classical genetics, unusual aberrations of nuclear envelope structure PMID:8195299
- NDD1: unspecified, classical genetics PMID:17122856
- RAD54 (DNA-dependent ATPase RAD54): null, systematic mutation set, increased fraction of cells with nuclear extensions at the nuclear envelope adjacent to the nucleolu PMID:22658600
- RAD5 (DNA helicase RAD5): null, classical genetics, increased fraction of cells with nuclear extensions at the nuclear envelope adjacent to the nucleolu PMID:22658600; null, systematic mutation set, increased fraction of cells with nuclear extensions at the nuclear envelope adjacent to the nucleolu PMID:22658600
- PRM3: overexpression, classical genetics PMID:19297527
- NIC96: conditional, classical genetics, elevated temperature (37°C), cells have fewer nuclear pores PMID:8682854
- RPL31B: null, classical genetics, nuclear envelope (NE) abnormalities including decreased circularity PMID:32973112
- RSA3: null, classical genetics, ~50% of cells have significant alternations in nuclear envelope (NE) shape including decreased circu PMID:32973112
- ATG2: null, classical genetics, nitrogen starvation, irregularly shaped nucleus often with projecting 'arms' or 'horns' PMID:22768199
- ATG17: null, classical genetics, nitrogen starvation, irregularly shaped nucleus often with projecting 'arms' or 'horns' PMID:22768199
- LSM7: null, classical genetics, increased fraction of cells with nuclear extensions at the nuclear envelope adjacent to the nucleolu PMID:22658600; null, systematic mutation set, increased fraction of cells with nuclear extensions at the nuclear envelope adjacent to the nucleolu PMID:22658600
- CTF4: null, classical genetics, increased fraction of cells with nuclear extensions at the nuclear envelope adjacent to the nucleolu PMID:22658600; null, systematic mutation set, increased fraction of cells with nuclear extensions at the nuclear envelope adjacent to the nucleolu PMID:22658600
- UIP3 (DUP240 family protein UIP3): null, classical genetics, 35% of mutant cells contain nuclear envelope (NE) extensions, large membrane blebs and severely dist PMID:35171083
- CDC27: conditional, classical genetics, elevated temperature (36°C), nuclei/spindles extend through the length of mother and bud in the arrested cell PMID:17248617
- HOS3: overexpression, classical genetics, delay or arrest with an undivided nucleus in one cell body, indicative of pre-M phase PMID:18617996
- LIP5: null, classical genetics, increased fraction of cells with nuclear extensions at the nuclear envelope adjacent to the nucleolu PMID:22658600; null, systematic mutation set, increased fraction of cells with nuclear extensions at the nuclear envelope adjacent to the nucleolu PMID:22658600
- YPT1: conditional, classical genetics, reduced temperature (14°C), fragmented, widely-distributed DNA as viewed by DAPI staining PMID:3302675
- SLX5: null, systematic mutation set, increased fraction of cells with nuclear extensions at the nuclear envelope adjacent to the nucleolu PMID:22658600
- TPK2 (cAMP-dependent protein kinase catalytic subunit TPK2): overexpression, classical genetics, see Table S7 for more details PMID:16455487
- ATG8: null, classical genetics, nitrogen starvation, irregularly shaped nucleus often with projecting 'arms' or 'horns' PMID:22768199
- CTF18: null, systematic mutation set, increased fraction of cells with nuclear extensions at the nuclear envelope adjacent to the nucleolu PMID:22658600
- RAD52: null, classical genetics, increased fraction of cells with nuclear extensions at the nuclear envelope adjacent to the nucleolu PMID:22658600; null, systematic mutation set, increased fraction of cells with nuclear extensions at the nuclear envelope adjacent to the nucleolu PMID:22658600
- CLB3: overexpression, classical genetics, delay or arrest with an undivided nucleus in one cell body, indicative of pre-M phase PMID:18617996
- IQG1: overexpression, classical genetics, see Table S7 for more details PMID:16455487
- YBR131C-A: overexpression, classical genetics, delay or arrest with an undivided nucleus in one cell body, indicative of pre-M phase PMID:18617996
- MCM1: conditional, classical genetics, semi-permissive temperature (30°C), irregular stretched-out nuclear shapes, usually located near the bud neck; often appear connected to PMID:1421579
- HTZ1: overexpression, classical genetics, see Table S7 for more details PMID:16455487
- UIP4: null, classical genetics, >50% of mutant cells have a severely distorted nuclear shape with irregular nuclear envelope morphol PMID:35171083; overexpression, classical genetics, distorted nuclear envelope architecture PMID:35171083
- CLB2: overexpression, classical genetics, see Table S7 for more details PMID:16455487; overexpression, classical genetics, delay or arrest with an undivided nucleus in the bud neck, indicative of early-M phase PMID:18617996
- MRT4: null, classical genetics, ~45% of cells have significant alternations in nuclear envelope (NE) shape including decreased circu PMID:32973112
- CNM67: overexpression, classical genetics, see Table S7 for more details PMID:16455487
- HSL1: overexpression, classical genetics, see Table S7 for more details PMID:16455487
- FRM2: overexpression, classical genetics, delay or arrest with an undivided nucleus in one cell body, indicative of pre-M phase PMID:18617996
- TPM2: overexpression, classical genetics, delay or arrest with a divided nucleus in two cell bodies, indicative of late-M phase PMID:18617996
- TSC13: conditional, classical genetics, size and lumenal diameter of PMN blebs and vesicles are significantly reduced PMID:15958487
- SLG1: overexpression, classical genetics, see Table S7 for more details PMID:16455487
- SRC1: null, classical genetics, increased nucleolar surface area relative to wt; indicative of nuclear envelope expansion PMID:32973112
- ATG1: null, classical genetics, nitrogen starvation, irregularly shaped nucleus often with projecting 'arms' or 'horns' PMID:22768199
- MRH1: overexpression, classical genetics, delay or arrest with a divided nucleus in two cell bodies, indicative of late-M phase PMID:18617996
- GLE2: conditional, classical genetics, elevated temperature (37°C), nuclear pore complexes form clusters, herniations, and intranuclear annulate lamellae PMID:8970155
- NUP116: null, classical genetics, elevated temperature (37°C), herniated nuclear membranes PMID:7691829; null, classical genetics, permissive (25°C), herniated nuclear envelope PMID:32879490
- SUR7: overexpression, classical genetics, delay or arrest with an undivided nucleus in one cell body, indicative of pre-M phase PMID:18617996
- CLB4: overexpression, classical genetics, see Table S7 for more details PMID:16455487
- ATG13: null, classical genetics, nitrogen starvation, irregularly shaped nucleus often with projecting 'arms' or 'horns' PMID:22768199
- LSM6: null, classical genetics, increased fraction of cells with nuclear extensions at the nuclear envelope adjacent to the nucleolu PMID:22658600; null, systematic mutation set, increased fraction of cells with nuclear extensions at the nuclear envelope adjacent to the nucleolu PMID:22658600
- NUP42: null, classical genetics, abnormal nuclear shape based on Esc1p, an inner nuclear membrane protein, and an altered circularity PMID:35171083
- SGS1: null, systematic mutation set, increased fraction of cells with nuclear extensions at the nuclear envelope adjacent to the nucleolu PMID:22658600
- RAD55: null, classical genetics, increased fraction of cells with nuclear extensions at the nuclear envelope adjacent to the nucleolu PMID:22658600; null, systematic mutation set, increased fraction of cells with nuclear extensions at the nuclear envelope adjacent to the nucleolu PMID:22658600
- RPC82: overexpression, classical genetics, delay or arrest with an undivided nucleus in the bud neck, indicative of early-M phase PMID:18617996
- PAT1: null, classical genetics, increased frequency of chromosomal fragmentation, with ~5-10% of cells completely lacking nuclear DN PMID:8972867
- LSM4: reduction of function, classical genetics, highly fragmented, enlarged, and diffused nuclei, an indicator of regulated cell death, in >15% of e PMID:37762007
- KAR1 (Kar1p): overexpression, classical genetics, delay or arrest with a divided nucleus in two cell bodies, indicative of late-M phase PMID:18617996
- GEA2 (Arf family guanine nucleotide exchange factor GEA2): overexpression, classical genetics, delay or arrest with an undivided nucleus in one cell body, indicative of pre-M phase PMID:18617996
- CEF1: repressible, classical genetics PMID:9632794
- APQ12: null, classical genetics, permissive temperature (23°C), nuclear envelope is abnormal and there is a defective nuclear pore complex distribution PMID:17724120; null, classical genetics, reduced temperature (16°C), some nuclei are misshapen PMID:17724120
- YPR015C: overexpression, classical genetics, delay or arrest with an undivided nucleus in the bud neck, indicative of early-M phase PMID:18617996
- RAD27: null, classical genetics, increased fraction of cells with nuclear extensions at the nuclear envelope adjacent to the nucleolu PMID:22658600; null, systematic mutation set, increased fraction of cells with nuclear extensions at the nuclear envelope adjacent to the nucleolu PMID:22658600
- CSM1 (Csm1p): null, classical genetics, nuclear envelope (NE) abnormalities including decreased circularity PMID:32973112
- NTH1: overexpression, classical genetics, delay or arrest with an undivided nucleus in the bud neck, indicative of early-M phase PMID:18617996
- SYN8: null, classical genetics, 35% of mutant cells contain nuclear envelope (NE) extensions, flares and an irregular shape based on PMID:35171083
- STE24: overexpression, classical genetics, proliferation of the inner nuclear membrane, characteristic for overproduction of inner membrane pro PMID:18923140
- NPL4: conditional, classical genetics, elevated temperature (37°C), nuclei are ~1.4-fold larger than in wt cells, and are filled with membrane projections extending fro PMID:8930904; conditional, classical genetics, elevated temperature (37°C), nuclei are ~3.0-fold larger than in wt cells, and contain multiple nuclear envelope (NE) herniations PMID:8930904
- ATG7: null, classical genetics, nitrogen starvation, irregularly shaped nucleus often with projecting 'arms' or 'horns' PMID:22768199
- MCT1: null, classical genetics, increased fraction of cells with nuclear extensions at the nuclear envelope adjacent to the nucleolu PMID:22658600; null, systematic mutation set, increased fraction of cells with nuclear extensions at the nuclear envelope adjacent to the nucleolu PMID:22658600
- RPL6A (60S ribosomal protein eL6 RPL6A): null, classical genetics, nuclear envelope (NE) abnormalities including decreased circularity and increased surface area PMID:32973112
- RTT107 (Rtt107p): null, classical genetics, increased fraction of cells with nuclear extensions at the nuclear envelope adjacent to the nucleolu PMID:22658600; null, systematic mutation set, increased fraction of cells with nuclear extensions at the nuclear envelope adjacent to the nucleolu PMID:22658600
- BRL1: overexpression, classical genetics, deformation of the nuclear envelope into petal-like extensions PMID:35293775; overexpression, classical genetics, formation of petal-like structures, large cytoplasmic-directed inner and outer nuclear membrane defo PMID:35293775; overexpression, classical genetics, appearance of petal-like structures at the nuclear envelope; suppressed by overexpression of brr6-L1 PMID:41699387; 2 more
- ERG6: overexpression, classical genetics, see Table S7 for more details PMID:16455487
- TAF10: conditional, classical genetics, elevated temperature (37°C) PMID:11940675
- MAD2: overexpression, classical genetics, delay or arrest with a divided nucleus in two cell bodies, indicative of late-M phase PMID:18617996
- ARF1: overexpression, classical genetics, delay or arrest with a divided nucleus in two cell bodies, indicative of late-M phase PMID:18617996
- LAG1: null, classical genetics, 12-14% increase in nuclear surface area relative to wt, with a 1.2-fold change in nuclear volume usi PMID:40608049
- BIK1: overexpression, classical genetics, see Table S7 for more details PMID:16455487; null, systematic mutation set, increased fraction of cells with nuclear extensions at the nuclear envelope adjacent to the nucleolu PMID:22658600
- CBF1 (Cbf1p): overexpression, classical genetics, delay or arrest with an undivided nucleus in the bud neck, indicative of early-M phase PMID:18617996
- PCP1: null, systematic mutation set, increased fraction of cells with nuclear extensions at the nuclear envelope adjacent to the nucleolu PMID:22658600
